Term: left ventricular noncompaction
Species: Homo sapiens
Database: DISEASES (Jensen lab), knowledge channel; confidence from 1 to 5
Description: An intrinsic cardiomyopathy characterized by distinctive (spongy) morphological appearance of the LV myocardium.
Identifier: DOID:0060480
Synonyms: left ventricular hypertrabeculation; LVNC; ncCM; non-compaction cardiomyopathy
Parent terms: is a intrinsic cardiomyopathy; is a Isolated Noncompaction of the Ventricular Myocardium

Genes annotated directly: confidence 5, MedlinePlus (13):
ACTC1 DTNA HCN4 LDB3 LMNA MIB1 MYBPC3 MYH7 PRDM16 SCN5A TAFAZZIN TNNT2 TPM1
